Organism: Homo sapiens
Source: miEAA, NPInter mature

microRNAs (38):
hsa-miR-1202, hsa-miR-1264, hsa-miR-1285-3p, hsa-miR-141-3p, hsa-miR-199a-5p, hsa-miR-199b-5p, hsa-miR-2054, hsa-miR-25-3p, hsa-miR-3126-3p, hsa-miR-3129-5p, hsa-miR-3180-3p, hsa-miR-338-3p, hsa-miR-363-5p, hsa-miR-367-3p, hsa-miR-378a-3p, hsa-miR-4256, hsa-miR-431-3p, hsa-miR-548a-5p, hsa-miR-548b-3p, hsa-miR-548c-3p, hsa-miR-548d-3p, hsa-miR-548h-5p, hsa-miR-548i, hsa-miR-548j-5p, hsa-miR-548l,
hsa-miR-548n, hsa-miR-548w, hsa-miR-558, hsa-miR-559, hsa-miR-562, hsa-miR-569, hsa-miR-582-3p, hsa-miR-591, hsa-miR-612, hsa-miR-664a-3p, hsa-miR-668-3p, hsa-miR-92a-1-5p, hsa-miR-92b-3p

microRNA set: CPNE3
